GO term: tRNA methylation
Species: Candida dubliniensis CD36
Database: Gene Ontology annotations
Description: The posttranscriptional addition of methyl groups to specific residues in a tRNA molecule.
Identifier: GO:0030488
Parent terms: is a RNA methylation; is a tRNA modification
Child terms with annotated genes: tRNA N1-guanine methylation (1); tRNA N2-guanine methylation (1); tRNA C3-cytosine methylation (1)
Aspect: biological process
Evidence codes: IEA electronic annotation

Genes annotated directly (2):
- CD36_87310 (tRNA methyltransferase): acts upstream of or within, IEA
- CD36_65420 (uncharacterized protein): acts upstream of or within, IEA

Further genes annotated to more specific terms (3):
- ABP140 (Abp140p)
- CD36_20840 (tRNA (guanine(9)-N(1))-methyltransferase)
- TRM1 (tRNA (guanine26-N2)-dimethyltransferase)
